Gene list: PMC5650615 F1
Species: Homo sapiens
Database: Enrichr library PFOCR Pathways 2023
Study: PMC5650615
Set type: genes read from a pathway figure of a published paper
Resource: https://pfocr.wikipathways.org/

Genes (16):
- AIM2 (absent in melanoma 2)
- IL1B (interleukin 1 beta)
- IRAK1 (interleukin 1 receptor associated kinase 1)
- IRAK2 (interleukin 1 receptor associated kinase 2)
- IRAK4 (interleukin 1 receptor associated kinase 4)
- IRF3 (interferon regulatory factor 3)
- IRF5 (interferon regulatory factor 5)
- MAL (mal, T cell differentiation protein (MAL blood group))
- NLRC4 (NLR family CARD domain containing 4)
- NLRP3 (NLR family pyrin domain containing 3)
- NOD1 (nucleotide binding oligomerization domain containing 1)
- NOD2 (nucleotide binding oligomerization domain containing 2)
- TIRAP (TIR domain containing adaptor protein)
- TLR4 (toll like receptor 4)
- TRAF3 (TNF receptor associated factor 3)
- TRAF6 (TNF receptor associated factor 6)
